# regulation of establishment of bipolar cell polarity

Organism: Macaca mulatta
Source: Gene Ontology annotations
Aspect: biological process
Evidence codes: IBA biological aspect of ancestor

Any process that modulates the rate, frequency or extent of the establishment of bipolar cell polarity. Bipolar organization is the organization that is a mirror image along an axis from a plane.

Genes annotated directly (1):
- ANKFN1 (ankyrin repeat and fibronectin type III domain containing 1): involved in, IBA

Identifier: GO:0061172
Parent terms: is a regulation of establishment of cell polarity
Regulates: regulates establishment of bipolar cell polarity
